Organism: Homo sapiens
Source: GenCC gene-disease validity submissions

Genes (1):
- LMAN2L (lectin, mannose binding 2 like): limited (autosomal recessive, Ambry Genetics); limited (autosomal recessive, Labcorp Genetics (formerly Invitae)) PMID:26566883; moderate (autosomal recessive, PanelApp Australia) PMID:26566883 PMID:31020005

Disease: intellectual developmental disorder, autosomal recessive 52
Identifier: MONDO:0014815
